Organism: Mus musculus
Source: Mouse Genome Informatics, Mammalian Phenotype annotations of single-gene genotypes

Genes whose perturbation gives this phenotype (1):
- Zmpste24 (zinc metallopeptidase, STE24): Zmpste24<tm1Sgy>/Zmpste24<tm1Sgy> PMID:12235369

Further genes annotated to more specific terms (3):
Aspa Twsg1 Zbtb40

Phenotype: decreased bone mineral density of presacral vertebrae
reduction in the quantitative measurement value of mineral content of bone in any of the bony segments of the spine located anterior to the sacrum
Identifier: MP:0021188
Synonyms: decreased presacral vertebrae bone mineral density; reduced BMD of presacral vertebrae
Parent terms: is a abnormal presacral vertebrae morphology; is a decreased bone mineral density of vertebrae
Child terms with annotated genes: decreased bone mineral density of lumbar vertebrae (3)
